Transcription factor: USF3 (upstream transcription factor family member 3)
Species: Homo sapiens
Database: ChEA3 tissue library, breast
Content: genes co-expressed with the factor in samples of this tissue

Co-expressed genes (300):
PHC3, ASH1L, INO80D, MTRNR2L8, UBN2, ALMS1, TET2, HELZ, MTRNR2L6, MBD5, MGA, CEP350, ARID2, MTRNR2L12, RO60, MTRNR2L1, VPS13B, ELK4, HERC1, TULP4, XRN1, ZBTB37, SMG1, HIVEP1, NCOA1,
USP34, SNX27, ZNF460, PRR14L, BIRC6, LATS1, ATAD2B, KMT2A, ERV3-1, STX17, RP11-274B21.1, MDM4, ATF7IP, NFAT5, NOTCH2NLA, ZBED6, PSMD10P1, GDAP2, MAP3K2, MTRNR2L10, MCM9, ZNF148, CREB1, MTRNR2L11, USP6NL,
RP11-95J11.1, ZNF33A, MRTFB, SFT2D2, ZNF451, DENND4C, AGO1, ABI2, DGKH, LPP, ZNF407, ATXN7, TBC1D5, SMG1P3, ARID1B, ZC3H6, BICRAL, CEP192, NIPBL, MKLN1, VPS13D, PRDM2, PPM1L, POU2F1, SHPRH,
SPICE1, WDFY3, TAOK1, VCPIP1, TET1, NHLRC2, FBXL4, RABGAP1L, GAB1, CASP2, ZNF641, DMAC2L, SYNE2, NR2C2, PTBP3, CNOT4, SCAF11, LRRC37B, RP11-1023L17.1, ATXN7L1, DYRK1A, DICER1, EPS15, SMG1P1, RP11-453N18.1,
REV3L, NCOA2, AGO2, USP15, RREB1, SBNO1, NF1, KMT2C, SECISBP2, LRBA, ZNF571, ZNF652, TAS2R18P, PRRC2C, ZNF33B, RP11-1113L8.6, ARMC8, RALGAPA1, COX5BP3, ZNF708, SP1, WDR7, NSD1, ZNF81, NCOR1,
DMXL1, KMT2E, AGO3, CLMN, EPB41, BPTF, PTPN4, ERCC6L2, CLOCK, MFSD1P1, ARHGEF9, DENND4A, NOL4L, ZNF292, KLHL24, FAM117B, ZEB2, EP300, REL, LRRC8B, ZFX, HAPSTR1, ZNF507, STAM2, SSH2,
SMG1P4, USP37, ALG10B, AKAP13, CPEB4, PHF20L1, LRIG2, RFX3, CTD-2339M3.1, TIGD1, CREBBP, QTMAN, MYO9A, CHD9, DMXL2, PATJ, APC, SNX29, ZBTB24, RAB11FIP1P1, ATXN1, ZNF43, AC092881.1, RNF169, ZNF280D,
SMARCA2, MTMR12, MARCHF1, CPLANE1, MBNL3, KANSL1L, CBX5, TTC39B, PHF3, BAZ2B, BMPR2, MBNL1, SETX, ANKRD17, AAK1, RP11-392O18.2, ASXL2, ZNF621, GSK3B, TPM3P9, RP11-311B14.1, ZNF236, N4BP2L2, ZNF91, SCAI,
DPP8, FRYL, ZNF93, BMS1P1, MED13, BLTP1, ZNF106, THADA, JMJD1C, SP4, AFG2A, NEBL, RC3H1, DDI2, GNAQ, TRPS1, PUS7L, HEATR5B, POMK, GATAD2B, OCLM, INTS6, DIP2C-AS1, RICTOR, NPAT,
ZBTB14, PBX1, TNRC6B, LRRC37A2, DDX3P1, ATF7IP2, RP11-553D4.2, ZNF714, ZNF736, HELB, PPM1A, ZNF701, ZNF518A, SMAD2, DEPDC5, RNF115, VPS13C, SPDYE16, KIF27, NLK, BRD10, ZNF562, ZNF260, KANSL1, ZNF254,
ITPR2, TAF1, ZNF117, AC003989.4, GRK3, ITSN2, CCSER1, EXPH5, UTRN, SOS1, TAS2R64P, RP11-506H20.2, AFTPH, SIN3A, MOB1A, PHIP, NIN, ATXN2, RP11-397P13.6, ARNT, H2BC7, CHD2, RBM12B, USP3, PFN1P2,
LRRC4, BRWD3, HIPK3, RP11-39E3.5, CHD6, ZNF587B, RP11-551G24.2, SPDYE2, SCAF8, EPC1, SENP1, CHD7, RP11-144O23.22, UBXN2B, DCUN1D1, CARMIL1, PDS5B, DNAJC16, PIK3CG, RANBP17, GPBP1L1, THRB, SETD2, GK5, MPV17L
